Organism: Homo sapiens
Source: miEAA, NPInter mature

microRNAs (27):
- hsa-miR-519b-3p
- hsa-miR-1972
- hsa-miR-2278
- hsa-miR-519e-3p
- hsa-miR-28-3p
- hsa-miR-515-3p
- hsa-miR-523-3p
- hsa-miR-544b
- hsa-miR-526a-5p
- hsa-miR-125b-1-3p
- hsa-miR-518f-3p
- hsa-miR-1205
- hsa-miR-4319
- hsa-miR-26b-3p
- hsa-miR-3160-3p
- hsa-miR-670-3p
- hsa-miR-125a-3p
- hsa-miR-518e-3p
- hsa-miR-1827
- hsa-miR-520c-3p
- hsa-miR-519c-3p
- hsa-miR-1909-3p
- hsa-miR-522-3p
- hsa-miR-492
- hsa-miR-519a-3p
- hsa-miR-518d-3p
- hsa-miR-134-5p

microRNA set: CHTF8
